Organism: Homo sapiens
Source: ChEA3 tissue library, innate immunity
Content: genes co-expressed with the factor in samples of this tissue

Co-expressed genes (300):
ZNF148, TASOR, POLR2M, ALMS1, ZNF286A, CPLANE1, SETD2, PARG, CCP110, PRKAR1A, GARRE1, CSDE1, RBAK, AGGF1, EFCAB7, HAUS6, FBXW8, JRKL, DDX6, USP54, PDS5B, TTBK1, SNAPC3, KIAA1143, AKAP11,
YTHDC2, PCMTD2, SLF2, IPO9, BLTP1, TTBK2, PDIK1L, ZMYM4, ZNF501, GPATCH11, APC, TAOK1, ZFP1, ANKIB1, ZYG11B, NHLRC2, MBTD1, CSNK2A1, SPECC1L, CFAP97, RNF180, ANKRD17, ZNF451, TPR, AKAP9,
CKAP5, NR2C2, HELZ, FLRT1, CNTN5, GTF2I, ARHGAP5, PRKAB2, CEP57, KDM3B, EIF4B, CAPRIN1, HBS1L, CACNA2D2, HECTD4, RPRD1A, ATP8A1, SCRN3, ZNF558, B4GALNT1, LRRCC1, ZFP90, GPAM, ANKRD13C, G3BP2,
CEP44, TNPO1, SLC26A7, KMT2A, NF1, FAM199X, MAN1A2, PANK3, CHD6, STAU2, EXOC5, DCAF17, IMPACT, RNF20, KRIT1, TBL1XR1, TCF20, ACBD5, LNPK, KAT14, GLRA2, FER, HLTF, XPO1, ZBTB20,
ZNF638, BBS10, ARPP21, PCNX4, ZNF181, KIF27, MATR3, DROSHA, ZNF260, USP9X, HERC1, ALKBH8, CHD8, ZRANB1, LMBR1, ZNF607, ZNF559-ZNF177, CEP290, PABPC4L, ABCD3, ROCK2, QSER1, ZKSCAN1, TRIM23, RANBP6,
MAP3K9, FBXO3, SLC30A9, FBN3, CUL4B, NONO, SPIN1, CANX, KIF5B, ETNK2, APPL1, SBF2, NSD1, TRIM37, PHF20L1, EPB41L5, KLHL9, ZBTB44, PPP1R12B, CLASP1, TMOD3, PJA2, TAF9B, PHF3, RFC1,
UBXN7, UBR3, USP34, ZNF12, DPY19L4, SKIC3, LZIC, RSBN1, SPAST, TAF1, NUCKS1, MIB1, CASP8AP2, PHF6, EXOC6, AMER2, MINDY2, FUT9, CPSF6, ARPP19, LANCL1, SECISBP2L, PBRM1, UBE3A, PHIP,
HP1BP3, TOP2B, TMEM106B, EIF4G3, SLC39A10, ZNF292, APPBP2, SLC17A8, PPP4R3B, ZMYM2, KAT6B, C2CD5, KATNAL1, BIVM-ERCC5, SUDS3, HIPK1, ERC1, UBN2, GOLGB1, KIDINS220, NUDT21, NSD3, BRD10, ZNF772, KLHDC10,
DENR, MLLT10, PCMTD1, CCDC160, DNAJB14, OSBPL9, GPSM2, WDR27, BOD1L1, ATL1, KTN1, LRIG2, NKAPD1, ZNF248, PREPL, TM9SF3, TCF12, SOCS4, TMED8, RABEP1, TP53BP1, FBXW11, CLCN3, ZNF644, UBXN2B,
ACACA, WDR35, TMEM179, PTPN11, USP47, PPP2R5E, BPNT2, AZIN1, SCAPER, DDHD2, POLR2B, HNRNPU, ZNF664, ERBIN, CASC3, PRR14L, HACD3, CEP97, ZMYND11, IFT54, SMARCAD1, LGR4, BTRC, RALGAPB, MTR,
DENND5B, GSK3B, PEX1, DHX40, NSD2, CBX5, OSGEPL1, ZNF254, CLCC1, SET, SLC25A46, LMBRD2, MARK1, SMAD5, BBX, TRIM44, RAB3GAP2, FBXW2, PRKCI, ARHGEF9, CAPN7, SLC12A2, DDX17, MARCHF6, ANKRD26,
PMS2, STARD9, SMARCC1, ARFGEF1, RCBTB1, FRYL, TMCC1, COPG2, AP2B1, ZNF91, DGCR5, NUP133, MYO16, SEPTIN7, ZC3H6, DMTF1, RGS17, ADNP, SMC3, IPMK, CTPS2, LATS1, SAXO6, ARHGAP19, CWF19L2

Transcription factor: ZNF510 (zinc finger protein 510)
